Organism: Homo sapiens
Source: ChEA3 tissue library, muscle
Content: genes co-expressed with the factor in samples of this tissue

Co-expressed genes (300):
HOXC6, HOXC5, HOXC8, HOXA11, RP11-834C11.12, HOXC11, WDR5, ERCC3, HOXA9, AC009336.19, PTGES3, PKN3, HOXC9, TFDP1, RPA1, PDAP1, EMD, HOXC10, HNRNPH3, EN2, SLC4A11, PRPF19, SCML1, RNPS1, GLO1,
GNAZ, HOXD9, PYCR2, TAF15, TTC31, HNRNPUL2, H1-0, EIF2B1, PPP2R5D, POLE3, RP11-599J14.2, DGCR8, BRMS1L, MGME1, HOXA10, SRP68, SMOC1, ZNF703, HOXD4, SIX2, ULK3, PAQR4, PRR14, HNRNPA2B1, USP21,
DDX1, YWHAE, HOXD10, RPIA, SETD1A, DUS1L, CPSF7, CFAP298, RPL29, KIF22, TMEM109, HIRIP3, NSUN2, PARP2, RFC2, BCL2L12, GSK3A, VAMP2, METAP1D, CARD10, UBQLN4, RP11-22B23.1, EN1, FLT4, CDC37,
SLC2A4RG, DDX12P, TSR2, MAP7D2, RNF220, SRSF2, RBM17, CHCHD2, CPSF4, MZT1, UBE2G2, MRFAP1, MDC1, RP11-864I4.1, TMEM108, ZNF768, PRPS1, BCS1L, YTHDF1, DCTPP1, NCAPG2, RAPSN, DLX4, GSTM3P1, HOXA5,
AK2, TSPAN33, TWNK, ERAL1, SUMO3, NAA10, HMBS, MRPL37, DEK, CDK11B, BANF1, PRDX6, UCP2, NUP62, PRSS30P, RP6-24A23.6, SNRPA, RPS2, IRS4, STX4, SP9, GPATCH4, ZRANB2, SERBP1, GAR1,
SSNA1, DDX11, RPA2, TFCP2, MYBL2, RAD54L, DMRT3, PELP1, SARS2, VAMP5, BRD7, INO80E, TSLIG3A, NKX2-1, SZRD1, VBP1, HOXA3, PMVK, CDC7, USP39, TCF19, TTC4, WRAP73, URM1, TMEM177,
TRMT2A, PARP1, RP11-746P2.3, RRP1B, PFDN6, RAD23B, FARSB, UBE2A, CENPT, CDCA7, CHAF1A, MYBBP1A, HEY1, GLYR1, PPP1R8, EIF2AK1, GCSH, SF1, HOXD13, HNRNPD, UNG, SGTA, ARPC5L, GTF3C5, EDC3,
MRPL9, RP11-244F12.1, EIF5A, USP1, SGSM3, ZNF212, MCM7, PARK7, CRHR1, CCDC97, SP2, ATF4, SLC25A35, MAB21L1, CMTM8, SF3A1, CHRAC1, LARGE2, PRCC, TTC9, FOXB1, RAC1, DCK, EIF3J, FANCA,
FN3KRP, SPDYC, HRAS, ATIC, GRK2, MNX1, EXO1, SNRPB, MAP2K7, RPL7A, CIZ1, GTPBP3, POLD2, TP73, IFRD2, HOXD11, TSR1, OLA1, BUD23, E2F6P4, CSNK1E, BARHL2, EEF1G, POP7, CHTF18,
ZWINT, TAFAZZIN, REXO4, TSPAN3, HOXA7, RAB14, MRM2, LUC7L2, SMYD5, STK25, COX11, RPL14, PSMC5, LHX6, GPS2P1, CARM1, CIAO1, TRABD, INPP1, ZIC5, LTAP1, TBX1, CTDNEP1, HOXB6, COPS6,
BABAM1, IDI1, UTP18, RECQL4, POLR3GL, CHRNB1, CYP4F32P, AKT1S1, KLF14, SMN2, FDFT1, PYURF, FEN1, FANCI, CDH15, FAM131B, GTF3C6, ARRB2, SMPD4, GTF2H4, AVPR2, NCAPH2, QDPR, WBP11, DCAF15,
NKRF, ENTR1, PPIL2, VAX2, GLA, NABP2, CTU2, FUZ, ZNF689, FUS, UPF3B, EIF1AX, DHFR, RXRB, YBX1, WNT10B, CDC45, DSCC1, SNTB1, SMC1A, AURKB, DOCK3, RFC3, SFTA3, CLEC4F

Transcription factor: HOXC4 (homeobox C4)
